# Interactions of Vpr with host cellular proteins

Organism: Homo sapiens
Source: Harmonizome dataset Reactome Pathways 2024
Set type: pathway
Association: protein-pathway associations from curated pathways
Measurement: association by literature curation

Genes (37):
PSIP1 NUP107 BANF1 HMGA1 NUP37 KPNA1 SLC25A4 NUP153 NUP50 NUP188 SLC25A6 NUP43 RANBP2 RAE1 NUP35 NUP214 NUP155 POM121C NUP93 NUP42 NUP62 NUP133 NUP85 NUP210 NUP88
SEC13 SLC25A5 SEH1L NUP58 TPR NDC1 POM121 NUP160 AAAS NUP205 NUP98 NUP54

Link: https://reactome.org/PathwayBrowser/#/R-HSA-176033
